Organism: Homo sapiens
Source: GenCC gene-disease validity submissions

Genes (1):
- SHQ1 (SHQ1, H/ACA ribonucleoprotein assembly factor): strong (autosomal recessive, Ambry Genetics); strong (autosomal recessive, Labcorp Genetics (formerly Invitae)) PMID:29178645 PMID:31887429; strong (autosomal recessive, PanelApp Australia) PMID:29178645 PMID:34542157

Disease: neurodevelopmental disorder with dystonia and seizures
Identifier: MONDO:0859258
